Organism: Mus musculus
Source: CellMarker 2.0
Tissue: Blood
Condition: normal

Marker genes (1):
- Ly6a (lymphocyte antigen 6 family member A): experiment (PMID 32166394)

Cell type: Stem cell, Blood
Cell Ontology: CL:0000034
Papers: Single-cell gene profiling and lineage tracing analyses revealed novel mechanisms of endothelial repair by progenitors. Cellular and molecular life sciences : CMLS 2020 (PMID 32166394)
